abnormal nervous system electrophysiology
Homo sapiens, Harmonizome dataset GWASdb SNP-Phenotype Associations

An abnormality of the function of the electrical signals with which nerve cells communicate with each other or with muscles as measured by electrophysiological investigations. (Human Phenotype Ontology, HP_0001311)

Link: http://jjwanglab.org/gwasdb/gwasdb2/gwasdb2/go_trait/HP:0001311
Set type: phenotype
Association: gene-phenotype associations by manual GWAS curation
Measurement: genetic association by data aggregation from genome-wide association and other genetic association studies

Genes (11):
- KCNJ6 (potassium inwardly rectifying channel subfamily J member 6)
- SYT1 (synaptotagmin 1)
- BICD1 (BICD cargo adaptor 1)
- SGIP1 (SH3GL interacting endocytic adaptor 1)
- UGDH (UDP-glucose 6-dehydrogenase)
- ST6GALNAC3 (ST6 N-acetylgalactosaminide alpha-2,6-sialyltransferase 3)
- LIAS (lipoic acid synthetase)
- RPL9 (ribosomal protein L9)
- ARHGAP8 (Rho GTPase activating protein 8)
- SPINDOC (spindlin interactor and repressor of chromatin binding)
- RIPOR2 (RHO family interacting cell polarization regulator 2)
